Organism: Homo sapiens
Source: Harmonizome dataset DisGeNET Gene-Disease Associations
Set type: disease
Association: gene-disease associations curated from genetic association studies
Measurement: genetic association by data aggregation from genome-wide association and other genetic association studies

Genes (12):
A2ML1 COL17A1 CXCL8 DSG1 DSG2 DSG3 EVPL HLA-C HLA-DRB1 IL10 PPL RBM45

Set: Paraneoplastic Pemphigus
Link: https://www.disgenet.org/browser/0/1/0/C1112570
